Organism: Gallus gallus
Source: Gene Ontology annotations
Aspect: biological process
Evidence codes: IEA electronic annotation

Genes annotated directly (2):
- P2RX4 (purinergic receptor P2X 4): involved in, IEA
- P2RY12 (purinergic receptor P2Y12): involved in, IEA

GO term: cellular response to ATP
Any process that results in a change in state or activity of a cell (in terms of movement, secretion, enzyme production, gene expression, etc.) as a result of an ATP (adenosine 5'-triphosphate) stimulus.
Identifier: GO:0071318
Synonyms: cellular response to adenosine 5'-triphosphate; cellular response to adenosine triphosphate
Parent terms: is a response to ATP; is a cellular response to nitrogen compound; is a cellular response to oxygen-containing compound
